Phenotype: dauer recovery inhibited
Species: Caenorhabditis elegans
Database: WormBase phenotype annotations
Description: The process through which a dauer larva reverts to normal developmental programs is blocked.
Identifier: WBPhenotype:0000408
Parent terms: is a dauer recovery variant

Genes whose perturbation gives this phenotype (3):
- daf-7 (Dauer larva development regulatory growth factor daf-7): (allele) WBPaper00002600
- eat-3 (Dynamin-like GTPase OPA1, mitochondrial): (allele) WBPaper00001709
- pdk-1 (3-phosphoinositide-dependent protein kinase 1): (allele) WBPaper00003568
